Organism: Homo sapiens
Source: Enrichr library CellMarker 2024
Set type: marker genes of a cell type
Resource: http://bio-bigdata.hrbmu.edu.cn/CellMarker/

Genes (23):
- CD226 (CD226 molecule)
- CD24 (CD24 molecule)
- CD244 (CD244 molecule)
- CD33 (CD33 molecule)
- CD46 (CD46 molecule)
- CD52 (CD52 molecule)
- CD53 (CD53 molecule)
- CD69 (CD69 molecule)
- CD81 (CD81 molecule)
- CD84 (CD84 molecule)
- CEACAM5 (CEA cell adhesion molecule 5)
- CEACAM6 (CEA cell adhesion molecule 6)
- ENTPD1 (ectonucleoside triphosphate diphosphohydrolase 1)
- ICAM1 (intercellular adhesion molecule 1)
- INSR (insulin receptor)
- ITGA1 (integrin subunit alpha 1)
- ITGA5 (integrin subunit alpha 5)
- ITGA6 (integrin subunit alpha 6)
- NCAM1 (neural cell adhesion molecule 1)
- SELL (selectin L)
- SELP (selectin P)
- SIGLEC7 (sialic acid binding Ig like lectin 7)
- TFRC (transferrin receptor)

Gene list: Myeloid-derived Suppressor Cell Peripheral Blood Human
